# phosphatidylinositol-3-phosphate binding (GO:0032266)

Organism: Saccharomyces cerevisiae
Source: YeastEnrichr library GO Molecular Function 2018
Set type: genes annotated to a Gene Ontology molecular function

Genes (34):
ARC1, ATG18, ATG2, ATG20, ATG21, ATG27, BEM1, BEM3, CCZ1, CDC33, EGD2, ENT3, FAB1, HSV2, MDM1, MON1, MSS4, MVP1, NVJ3, PEP7, PIB1, PMP3, RGD1, SNX3, SNX4,
SNX41, SPO14, TFB1, VAM7, VPS17, VPS27, VPS5, VPS501, YPT35
